Disease: primary ovarian insufficiency 5
Species: Xenopus tropicalis
Database: Alliance of Genome Resources disease annotations
Description: A primary ovarian insufficiency that has material basis in heterozygous mutation in the NOBOX gene on chromosome 7q35.
Identifier: DOID:0080862
Synonyms: NOBOX-RELATED CONDITION; POF5; premature ovarian failure 5
Parent terms: is a autosomal dominant disease; is a primary ovarian insufficiency
Evidence codes: IEA electronic annotation

Associated genes (1):
- nobox (NOBOX oogenesis homeobox): implicated via orthology, IEA based on NOBOX (Hsa)
